# catechol catabolic process, ortho-cleavage

Organism: Candida tropicalis MYA-3404
Source: Gene Ontology annotations
Aspect: biological process
Evidence codes: IEA electronic annotation

The chemical reactions and pathways resulting in the breakdown of catechol via the ortho-cleavage pathway, in which the catechol aromatic ring is broken between the two carbon atoms bearing hydroxyl groups.

Genes annotated directly (1):
- CTRG_00171 (uncharacterized protein): acts upstream of or within, IEA

Identifier: GO:0019615
Synonyms: catechol breakdown, ortho-cleavage; catechol degradation, ortho-cleavage
Parent terms: is a catechol-containing compound catabolic process; is a beta-ketoadipate pathway
